hsa-miR-550b-2-5p
Homo sapiens, DIANA-TarBase v9

Targets supported by HITS-CLIP (48):
AKAP13, VDAC1, MT-ND4, USP7, TMOD1, ASPH, UEVLD, ZMIZ1, SPTLC1, TMED2, FHL1, CPA2, CPB1, ATM, TEX2, PPP1R12A, YTHDF3, ABCB1, NUP98, TRAK2, RPL19, TRIP12, EIF3H, OGT, TMEM170B,
DIXDC1, MAN2A1, POLR3A, FNIP1, UBE2O, UNC5CL, NBAS, SMAD9, ZBTB14, EDC3, PWWP2A, TRIB1, HERC1, FUCA2, MYH9, SYNJ2, NFRKB, SHANK3, STAT3, MAP2, ATRAID, SURF4, RSPRY1
